aromatic amino acid transmembrane transporter activity
Macaca mulatta, Gene Ontology annotations

Enables the transfer of aromatic amino acids from one side of a membrane to the other. Aromatic amino acids have an aromatic ring.

Identifier: GO:0015173
Parent terms: is a carboxylic acid transmembrane transporter activity
Child terms with annotated genes: L-histidine transmembrane transporter activity (5); L-phenylalanine transmembrane transporter activity (1); L-tryptophan transmembrane transporter activity (2)
Aspect: molecular function
Evidence codes: IEA electronic annotation

Genes annotated directly (3):
- SLC3A2 (solute carrier family 3 member 2): enables, IEA
- SLC6A14 (solute carrier family 6 member 14): enables, IEA
- SLC7A5 (solute carrier family 7 member 5): enables, IEA

Further genes annotated to more specific terms (7):
- SLC15A4 (solute carrier family 15 member 4)
- SLC36A4 (solute carrier family 36 member 4)
- SLC38A3 (solute carrier family 38 member 3)
- SLC38A5 (solute carrier family 38 member 5)
- SLC43A2 (solute carrier family 43 member 2)
- SLC66A1 (solute carrier family 66 member 1)
- SLC7A1 (solute carrier family 7 member 1)
